Pathway: Bupropion_degradation
Species: Rattus norvegicus
Database: PANTHER Pathway, Enrichment Map gene sets
Identifier: P05729
Note: members projected from human orthologs

Genes (1):
Cyp2b2
